Organism: Aspergillus nidulans FGSC A4
Source: Gene Ontology annotations
Aspect: biological process
Evidence codes: IBA biological aspect of ancestor

Genes annotated directly (3):
- ANIA_01982 (WD40 repeat domain-containing protein): involved in, IBA
- ANIA_00814 (protein cdc20): involved in, IBA
- ANIA_02965 (protein cdhA): involved in, IBA

GO term: positive regulation of anaphase-promoting complex-dependent catabolic process
Any process that activates or increases the frequency, rate or extent of anaphase-promoting complex-dependent catabolic process.
Identifier: GO:1905786
Parent terms: is a positive regulation of proteasomal ubiquitin-dependent protein catabolic process; is a regulation of anaphase-promoting complex-dependent catabolic process
Regulates: positively regulates anaphase-promoting complex-dependent catabolic process
